# ZNF181 (zinc finger protein 181)

Organism: Homo sapiens
Source: ChEA3 tissue library, cervix
Content: genes co-expressed with the factor in samples of this tissue

Co-expressed genes (300):
TRIM23, FZD4, ZNF572, WDR5B, ZSCAN12, MIOS, ANGEL2, ZMYM6, ZNF300, ZNF678, SLC35F5, CCT6A2P, KLHDC2, ETAA1, SP7, ZBED5, ZNF252P, BRS3, SNX13, RBMX, TMEM135, SMCO3, FAM76B, TOGARAM1, CARF,
EIF4A2, PHF20L1, RWDD2A, RMDN1, NDUFAF7, SMCHD1, DPY19L3, RP11-557J10.3, PANK3, ALG10B, TYW5, ZNF3, RP11-210N13.1, ZNF248, ZNF639, CRBN, RPAIN, SF3B1, BMPR1A, PHOSPHO2, RP11-62C3.8, UGGT2, ZNF543, CEP295, ASTE1,
BLTP1, BTAF1, ZFP62, PAPOLG, TTC14, NEK4, ZNF189, PDSS1P2, RP11-278C7.2, SEPSECS, RP11-312A15.1, KANSL1L, PKDREJ, TAF1D, ZNF84, PHF14, DORIP1, DOP1A, RP11-578F21.1, COPS5, RAG2, PRPF39, UQCRBP3, MED23, ZNF81,
AC092881.1, RIC8B, TAS2R50, RGPD6, CD46, VWDE, PDCD2, ATM, ZNF451, ANGPTL5, CTAGE7P, AC002543.2, NSMCE4A, SPATA31H1, TYW2, ZNF107, RP11-777B9.1, S100PBP, ATG12, DOCK11, GDPD1, TRPM7, RANBP2, NUP42, CCT6A3P,
MATR3, USH2A, SMIM18, GOLGB1, INTS2, TAPT1, ZNF558, SHPRH, VPS13A, EIF3FP1, ZBED6, DMTF1, ERCC6L2, PANK1, BTF3L4P4, MOAP1, SACS, UBE2FP3, CHD1, ZMYM2, CEP120, DNAH7, FZD3, SRSF8, NDUFA5P3,
ZNF782, SLC10A5, TAS2R31, C1GALT1P1, ZNF17, RABGGTB, FNBP1P1, CMTR2, BRWD1, CEP350, RICTOR, ZDHHC17, VPS50, SLC25A36, KATNBL1P3, TMEM170B, HSPA8P19, TBC1D32, MCPH1, ANKRD10, TIA1, NDUFAF4P1, RSRP1, PALB2, TDRD3,
IRAK1BP1, NUDCD2, DCAF13P3, ZBED8, ZNF280D, AKAP9, SUDS3, ZNF33B, MLH3, RMND1, EIF4A1, NAA35, TRNT1, ZFAND5, USP47, WASHC4, SMARCAD1, ATR, ZNF224, RBM45, RP11-437B10.1, TMEM67, MRPL15P1, MTX3, RANBP6,
SRSF10, ZDBF2, SENP6, GDAP2, GUF1, COG3, RNPC3, FCF1P8, TMEM181, PTPN4, CBR4, OR52I2, RP11-613F22.6, IFT80, ZNF780A, ZBTB14, MAPK8, WDR11, RRAGB, GNPDA2, RP11-289A15.1, IBTK, CEP78, FAM9B, PTCD3,
CAPN7, SETX, ZC3H11A, CYP2E1, RP11-564D11.3, PHF3, ZNF195, EXPH5, USP34, TLK2, IMMP1LP1, TPP2, SLC24A1, SS18, TAS2R20, CH507-152C13.4, METTL3, PTBP2, RP11-224O19.4, MPHOSPH9, DDX5, GCC2, APPBP2, AC013267.1, DCAF16,
DST, ENTPD4, TARS3, PCM1, POGLUT2P1, CC2D2A, WDR36, PEX1, DMXL1, SCAI, GATAD1, ZNF251, CRYZP1, ZNF286A, INTS8, IQCB1, ZNF449, ZRANB3, KLHL10, ZNF510, RPEP4, FSD2, ZNF487, ZKSCAN8P1, TARBP1,
CEPT1, ANKRD46, CASP8, SYTL2, RPL7P17, ECPAS, USP33, FBXO38, LOXL3, RP11-107K17.2, SETD6, ZXDA, SPIN3, TAS2R46, SREK1, KRIT1, RPS3AP2, THOC1, ITGB8, PLA2G12A, PDIK1L, RP11-56B16.1, RP11-568G11.4, GTPBP10, ORMDL1,
BIRC6, CHD9, CLK4, ZSCAN29, EPM2AIP1, ACKR4, RBM12B, RP11-508N12.3, BDP1, CTC-422A18.2, SLC60A2, RGPD8, CSPP1, RP11-1070B7.3, DNAJC19P1, MRE11, FAM185A, ZFAND1, NHLRC3, OR2AF1P, NTAN1P2, CCDC150, HECTD2, DHX15, TENT2
